Organism: Homo sapiens
Source: DisGeNET, all sources
Class: Finding

Score 0.1 to 0.3 (10):
- CAPN1 (calpain 1)
- FMR1 (fragile X messenger ribonucleoprotein 1)
- KCNC3 (potassium voltage-gated channel subfamily C member 3)
- KIF5A (kinesin family member 5A)
- PDYN (prodynorphin)
- POLG (DNA polymerase gamma, catalytic subunit)
- SETX (senataxin)
- DCAF8 (DDB1 and CUL4 associated factor 8)
- TWNK (twinkle mtDNA helicase)
- LRSAM1 (leucine rich repeat and sterile alpha motif containing 1)

Disease: Impaired distal vibration sensation
UMLS: C1853767
